GO term: histone H3K4 trimethyltransferase activity
Species: Saccharomyces cerevisiae S288C
Database: Gene Ontology annotations
Description: Catalysis of the reaction: L-lysyl4-[histone H3] + 3 S-adenosyl-L-methionine = 2 H+ + N6,N6-trimethyl-L-lysyl4-[histone H3] + 3 S-adenosyl-L-homocysteine. This reaction is the successive addition of three methyl groups to the unmethylated lysine residue at position 4 of histone H3, producing histone H3K4me3.
Identifier: GO:0140999
Synonyms: histone H3K4 trimethylase activity; histone lysine N-trimethyltransferase activity (H3-K4 specific)
Parent terms: is a histone H3K4 methyltransferase activity
Aspect: molecular function
Evidence codes: EXP inferred from experiment; IEA electronic annotation

Genes annotated directly (1):
- SET1 (histone methyltransferase SET1): enables, EXP PMID:11805083; IEA
